# Prostate perictye - Prostate Gland

Organism: Homo sapiens
Source: Enrichr library HuBMAP ASCTplusB augmented 2022
Set type: marker genes of a cell type
Resource: https://hubmapconsortium.github.io/ccf-asct-reporter/

Genes (102):
- PLVAP (plasmalemma vesicle associated protein)
- APLNR (apelin receptor)
- IRAG1 (inositol 1,4,5-triphosphate receptor associated 1)
- ARHGEF15 (Rho guanine nucleotide exchange factor 15)
- PRELP (proline and arginine rich end leucine rich repeat protein)
- JAML (junction adhesion molecule like)
- DES (desmin)
- CMKLR1 (chemerin chemokine-like receptor 1)
- ISLR (immunoglobulin superfamily containing leucine rich repeat)
- RHOJ (ras homolog family member J)
- SFRP4 (secreted frizzled related protein 4)
- TEK (TEK receptor tyrosine kinase)
- LAPTM5 (lysosomal protein transmembrane 5)
- RNASE6 (ribonuclease A family member 6)
- CXCL9 (C-X-C motif chemokine ligand 9)
- MS4A6A (membrane spanning 4-domains A6A)
- SYNPO2 (synaptopodin 2)
- NCF4 (neutrophil cytosolic factor 4)
- WDFY4 (WDFY family member 4)
- RASL12 (RAS like family 12)
- PLN (phospholamban)
- EDNRB (endothelin receptor type B)
- CCL14 (C-C motif chemokine ligand 14)
- RAMP3 (receptor activity modifying protein 3)
- CD52 (CD52 molecule)
- MS4A4A (membrane spanning 4-domains A4A)
- MYH11 (myosin heavy chain 11)
- SASH3 (SAM and SH3 domain containing 3)
- CD34 (CD34 molecule)
- SULF1 (sulfatase 1)
- CD2 (CD2 molecule)
- GIMAP5 (GTPase, IMAP family member 5)
- C1QB (complement C1q B chain)
- IGKC (immunoglobulin kappa constant)
- LY86 (lymphocyte antigen 86)
- ECSCR (endothelial cell surface expressed chemotaxis and apoptosis regulator)
- FGL2 (fibrinogen like 2)
- C1QTNF7 (C1q and TNF related 7)
- PLEK (pleckstrin)
- GJA4 (gap junction protein alpha 4)
- VSIG4 (V-set and immunoglobulin domain containing 4)
- COL15A1 (collagen type XV alpha 1 chain)
- LILRB2 (leukocyte immunoglobulin like receptor B2)
- DOK2 (docking protein 2)
- LCP2 (lymphocyte cytosolic protein 2)
- SLC6A1 (solute carrier family 6 member 1)
- FOLR2 (folate receptor beta)
- PRKCB (protein kinase C beta)
- CDH5 (cadherin 5)
- GIMAP4 (GTPase, IMAP family member 4)
- C1QA (complement C1q A chain)
- SGCA (sarcoglycan alpha)
- AIF1 (allograft inflammatory factor 1)
- GPR183 (G protein-coupled receptor 183)
- COXFA4L2 (cytochrome c oxidase hypoxia associated subunit FA4L2)
- PODN (podocan)
- CYTIP (cytohesin 1 interacting protein)
- TIE1 (tyrosine kinase with immunoglobulin like and EGF like domains 1)
- C3AR1 (complement C3a receptor 1)
- FCGR3A (Fc gamma receptor IIIa)
- CD3E (CD3 epsilon subunit of T-cell receptor complex)
- ECRG4 (ECRG4 augurin precursor)
- FGR (FGR proto-oncogene, Src family tyrosine kinase)
- CD53 (CD53 molecule)
- ACKR1 (atypical chemokine receptor 1 (Duffy blood group))
- MPEG1 (macrophage expressed 1)
- TPSAB1 (tryptase alpha/beta 1)
- SPARCL1 (SPARC like 1)
- TMEM273 (transmembrane protein 273)
- SFRP2 (secreted frizzled related protein 2)
- LDB2 (LIM domain binding 2)
- CD48 (CD48 molecule)
- SELP (selectin P)
- A2M (alpha-2-macroglobulin)
- MRC1 (mannose receptor C-type 1)
- GIMAP7 (GTPase, IMAP family member 7)
- FLT1 (fms related receptor tyrosine kinase 1)
- SLA (Src like adaptor)
- RNASE1 (ribonuclease A family member 1, pancreatic)
- DCN (decorin)
- FHL5 (four and a half LIM domains 5)
- GSTM5 (glutathione S-transferase mu 5)
- CD93 (CD93 molecule)
- OGN (osteoglycin)
- C1QC (complement C1q C chain)
- CPA3 (carboxypeptidase A3)
- CD300A (CD300a molecule)
- LYVE1 (lymphatic vessel endothelial hyaluronan receptor 1)
- CPXM2 (carboxypeptidase X, M14 family member 2)
- TYROBP (transmembrane immune signaling adaptor TYROBP)
- ASPN (asporin)
- POSTN (periostin)
- FRZB (frizzled related protein)
- TAGAP (T cell activation RhoGTPase activating protein)
- ADGRF5 (adhesion G protein-coupled receptor F5)
- CSF1R (colony stimulating factor 1 receptor)
- DPT (dermatopontin)
- CCL19 (C-C motif chemokine ligand 19)
- GIMAP8 (GTPase, IMAP family member 8)
- CCR5 (C-C motif chemokine receptor 5)
- CD74 (CD74 molecule)
- GPR34 (G protein-coupled receptor 34)
